# Plasmacytoid dendritic cell(pDC), Lung

Organism: Homo sapiens
Source: CellMarker 2.0
Tissue: Lung
Condition: normal

Marker genes (5):
- CLEC4C (C-type lectin domain family 4 member C): experiment (PMID 30554520, 31892341)
- IL3RC: experiment (PMID 31892341)
- IRF8 (interferon regulatory factor 8): experiment (PMID 30554520)
- TCL1A (TCL1 family AKT coactivator A): experiment (PMID 30554520)
- TLR7 (toll like receptor 7): experiment (PMID 30554520)

Cell Ontology: CL:0000784
Papers: Single-Cell Transcriptomic Analysis of Human Lung Provides Insights into the Pathobiology of Pulmonary Fibrosis. American journal of respiratory and critical care medicine 2019 (PMID 30554520) | scRNA-seq assessment of the human lung, spleen, and esophagus tissue stability after cold preservation. Genome biology 2020 (PMID 31892341)
